ClinVar 2025
Organism: Homo sapiens
Source: Enrichr
Each entry lists genes associated with a disease.

LMNA, MECP2, UNC13A, EIF2AK2, NDUFAF6, NDUFB3, PLA2G6 (DEVELOPMENTAL REGRESSION)
FANCA, BRCA2, PALB2, FGFR3, TP53, ALK (DIFFUSE PEDIATRIC--GRADE GLIOMA)
LMBRD1, MTRR, MTR, MMACHC, MMADHC, HCFC1 (DISORDERS OF INTRACELLULAR COBALAMIN METABOLISM)
SKI, SLC2A10, TGFBR1, FBN1, MYLK (DISPROPORTIONATE TALL STATURE)
ECEL1, MYH3, TNNT3, TNNI2, PIEZO2 (DISTAL ARTHROGRYPOSIS)
ACTR1B, CUX1, CHN1, GNAS, PTPN11, MAFB (DUANE RETRACTION SYNDROME)
WWOX, CACNA1A, SCN8A, SPTAN1, SCN2A, PLCB1 (EARLY INFANTILE EPILEPTIC ENCEPHALOPATHY)
LMNA, SUN2, SUN1, SYNE1, EMD, TMEM43, LZTR1, SYNE2 (EMERY-DREIFUSS MUSCULAR DYSTROPHY)
SELENON, RYR1, CAPN3, DMD, KIF1B, CLCN1 (EMG: MYOPATHIC ABNORMALITIES)
NRAS, PIK3CA, COL7A1, HRAS, FGFR3 (EPIDERMAL NEVUS)
CACNB4, KCNA1, CACNA1A, SLC1A3, SCN2A (EPISODIC ATAXIA)
EGLN1, EPAS1, HBB, HBA1, HBA2 (ERYTHROCYTOSIS)
KRT83, GJB3, GJA1, KDSR, GJB4, TRPM4 (ERYTHROKERATODERMIA VARIABILIS ET PROGRESSIVA)
NANOS3, PTGIS, GNB3, AGTR1, AGXT (ESSENTIAL HYPERTENSION)
FZD4, ZFPM1, CTNNB1, NDP, LRP5, TSPAN12 (EXUDATIVE VITREORETINOPATHY)
PROC, MSH3, NTHL1, TSC2, MUTYH, DHFR (FAMILIAL ADENOMATOUS POLYPOSIS)
KCNE2, ABCC9, KCNQ1, GJA5, KCNA5, KCNJ2 (FAMILIAL ATRIAL FIBRILLATION)
UNC13D, ZNF395, CFH, STXBP2, STX11 (FAMILIAL HEMOPHAGOCYTIC LYMPHOHISTIOCYTOSIS)
APOE, PCSK9, LDLRAP1, LDLR, APOB (FAMILIAL HYPERCHOLESTEROLEMIA)
CRADD, SCN5A, PKP2, TMEM43, DSC3, DSPP (FAMILIAL ISOLATED ARRHYTHMOGENIC RIGHT VENTRICULAR DYSPLASIA)
MAGI1, MC1R, CDKN2A, CDK4, MITF, DNAH1, POT1, TP53 (FAMILIAL MELANOMA)
KLLN, SMARCE1, SUFU, NF2, PTEN, MLDHR, MN1 (FAMILIAL MENINGIOMA)
ARTN, CHEK2, MSH6, ATM, PTEN, BRCA1, BRCA2, HOXB13 (FAMILIAL PROSTATE CANCER)
ACTA1, TNNT1, DNAAF3, TNNT2, PRDM16, TNNI3 (FAMILIAL RESTRICTIVE CARDIOMYOPATHY)
GATM, HNF1A, F12, NDUFAF6, SLC34A1, EHHADH (FANCONI RENOTUBULAR SYNDROME)
ADGRV1, SCN9A, SCN1A, CPA6, GABRG2, HCN2 (FEBRILE SEIZURES)
NPHS1, NPHS2, ABCC6, TTC21B, ALG1 (FINNISH CONGENITAL NEPHROTIC SYNDROME)
MYH7B, RYR3, SPAST, FAT1, MYO9A, GLDN (FLEXION CONTRACTURE)
SNAP25, MECP2, CACNA1A, GABRA5, NPRL3, SCN1A, SPTAN1, DEPDC5 (FOCAL EPILEPSY)
PIK3CA, PCDH10, BRCA2, SCN4A, SCN1A (FOCAL-ONSET SEIZURE)
CACNA1A, ATM, GRIK5, PNPLA6, SPG7, BUD13, TBR1, DARS2 (GAIT ATAXIA)
NR5A1, BMPR2, FIGLA, ERCC6, BRCA2 (GENETIC NON-ACQUIRED PREMATURE OVARIAN FAILURE)
IDH1, KLLN, ERBB2, PPARG, PTEN, BRCA2, MLDHR, TP53 (GLIOMA SUSCEPTIBILITY)
MC2R, NNT, TXNRD2, MRAP, AAAS (GLUCOCORTICOID DEFICIENCY)
PHKG2, PHKA2, CFAP119, PHKA1, PHKB (GLYCOGEN PHOSPHORYLASE KINASE DEFICIENCY)
ASS1, MMAB, GAA, G6PC1, SLC37A4 (GLYCOGEN STORAGE DISEASE DUE TO GLUCOSE-6-PHOSPHATASE DEFICIENCY)
PIGC, PIGS, PIGU, GPAA1, PIGH (GLYCOSYLPHOSPHATIDYLINOSITOL BIOSYNTHESIS DEFECT)
NCF2, NCF4, CYBB, CYBA, NCF1 (GRANULOMATOUS DISEASE)
TTR, MYBPC3, MYOT, AKAP9, NEXN, MYH6, MYH7 (HEART FAILURE)
HJV, TFR2, FTH1, HFE, HAMP, SLC40A1, BEST1 (HEMOCHROMATOSIS)
